NUFIP1 (nuclear FMR1 interacting protein 1)
Homo sapiens, ChIP-Atlas target genes

Method: ChIP-seq peaks within 1 kb of the transcription start site, averaged over public experiments; at most 1,000 genes are listed

Genes ranked by mean peak score (247):
SIRT4, BCL2L2-PABPN1, BCL2L2, SMARCD2, NDUFAB1, TTI2, WWOX, TRAPPC9, INTS10, INO80C, WDR74, KANSL3, SLC35E2A, MEMO1, PIK3R3, ADGRL1, UFD1, CDC45, POFUT3, SYT7, CDIPT, SPATC1L, ANKRD13A, LZTR1, DOHH,
FUS, PRKCI, NUP214, ATG101, CENPN, ZNF300, POLDIP3, GP1BB, PDE4C, E2F6, WASF2, PPP6R1, MYL12A, TJP3, TAF15, UTP11, DYNLT4, PRAME, BTBD19, DPP9, HDDC2, RBBP5, UQCRC2, GNB2, BRD7,
VPS29, RAD9B, DHX40, P2RX6, CFAP418, NUP155, PMVK, TRUB2, COQ4, GSTA4, CRKL, TRMT2A, SPG11, RANBP1, AIFM1, TMED1, CACNB3, SLC35E2B, ZCCHC24, PAFAH2, POLG, TBX1, NR6A1, EIF3B, PPIL2,
PPP5D1P, CALM3, PHF19, RTBDN, ARFGEF2, INTS4, EML2, YY1AP1, THAP7, GAGE2C, GAGE2B, GAGE2A, DAP3, SPACA6, MGRN1, UFSP2, FAM53C, CDC25C, WASHC2C, TARDBP, CASC3, HDAC2, CDON, ALDH4A1, IFT52,
ECE1, FOS, BAG6, GRIPAP1, SREK1IP1, CWC27, FABP6, FBXO33, NADK, CDK16, MYNN, DNAAF3, C21orf58, ATP8A1, ADARB1, ULK4, TMEM248, GTF2H4, ZNF609, GALK2, DGAT2, C21orf91, CACYBP, SPRED2, TADA3,
GET3, ARPC4-TTLL3, ARPC4, TMEM242, NDUFS3, KBTBD4, UROS, OR8G2P, BCCIP, UQCRH, OPLAH, LRRC41, ZNF391, PRMT1, GBA1, KDSR, PDE12, PPP1R13L, POLR1G, PARK7, MOB1B, CCDC97, ZFAND3, SCN9A, AURKAIP1,
NUP205, MFAP3L, DDX39B, SS18, H4C8, EIF1AD, BANF1, TTC1, EFTUD2, DNAJC28, DNAAF19, STAT6, AJUBA, HEPH, C1orf74, C1orf216, TPR, PAK1IP1, ODR4, C6orf52, TSLIG1, RBBP4, ILF2, SUPV3L1, KAT5,
ADAR, RINT1, SLC39A6, NME1-NME2, NME1, MKRN3, SKAP2, SSBP1, MRPL40, HIRA, WRAP53, TP53, TCAF2, SYVN1, ZNF280A, PABPN1, ANKRD13C, TMEM98, RBSN, METTL26, H4C3, VWA7, SPRING1, RNFT2, SH2B1,
NDUFS7, UBE2I, TAL1, SMG8, PFDN1, MUC1, MARCHF2, CMIP, TTC39A, SLC25A1, COPS4, ZSCAN25, RAC1, ADPRHL1, SF3A3, SDF2L1, SNRPE, TOMM40, TMEM259, ZNF566, STK40, KIAA2013, RAB11A, PNPO, ADPRS,
LSG1, TRIP4, TRNAU1AP, SEC11A, CCDC107, ZCCHC7, MLF1, TIPE1, SACM1L, TFPT, PRPF31, IFNAR1, CFAP20, FDXR, EIF2D, TNFSF9, TEX15, ZC3HC1, ZBTB45, HLCS, ZNF614, MED15
